Organism: Schizosaccharomyces pombe
Source: Gene Ontology annotations
Aspect: molecular function
Evidence codes: IBA biological aspect of ancestor; IDA direct assay; IEA electronic annotation; IMP mutant phenotype

Genes annotated directly (3):
- kex1: enables, IEA; IBA
- cpy1: enables, IDA PMID:9209031; IEA; IBA
- sxa2: enables, IDA (has input map2) PMID:10792724; IMP PMID:10792724; IEA; IBA

GO term: serine-type carboxypeptidase activity
Catalysis of the hydrolysis of a single C-terminal amino acid residue from the C-terminus of a polypeptide chain by a catalytic mechanism that involves a catalytic triad consisting of a serine nucleophile that is activated by a proton relay involving an acidic residue (e.g. aspartate or glutamate) and a basic residue (usually histidine).
Identifier: GO:0004185
Synonyms: serine carboxypeptidase activity
Parent terms: is a carboxypeptidase activity; is a serine-type exopeptidase activity
